Charcot-Marie-Tooth disease recessive intermediate B
Rattus norvegicus, Rat Genome Database disease ontology annotations

A Charcot-Marie-Tooth disease intermediate type that has material basis in compound heterozygous mutation in the KARS gene on chromosome 16q23.

Identifier: DOID:0110204
Synonyms: autosomal recessive intermediate Charcot-Marie-Tooth disease type B; Charcot-Marie-Tooth neuropathy recessive intermediate B; CMTRIB; RI-CMTB
Parent terms: is a Charcot-Marie-Tooth disease intermediate type; is a autosomal recessive disease
Evidence codes: ISO sequence orthology

Genes annotated directly (1):
- Kars1 (lysyl-tRNA synthetase 1): ISO from OMIM; ISO from ClinVar PMID:24033266
